PMC9888681-ppat.1011103.s006.xlsx-DEGs Down ShRNF5 Vs Control-Unnamed 7
Homo sapiens, Enrichr library Rummagene signatures

Study: PMC9888681
Set type: gene sets mined from supplementary tables of open-access papers
Resource: https://rummagene.com/

Labelled down (746):
MIA2, GBP5, OGDHL, TIPE1, FAM76A, SLC25A29, VN1R5, NEURL1, DHCR24, DAZL, RAB44, SLC38A6, KRT81, LCE1C, PXDN, KRTAP19-1, LCLAT1, KIR2DS5, GIMAP6, ZNF208, SLC9A4, IGFBP2, ZNF569, TBC1D4, SSX7,
KRTAP2-2, LDHAL6B, POLR2J2, H2BW1, BTN2A1, TSHZ2, BCL10, SCML2, ZFPM2, LDHAL6A, PARP4, SLC40A1, TRIM44, FRS3, OR2M2, OR13A1, EEF1A1, PSMA8, SSX3, GSTP1, DTX1, ACAA2, TPTE2, RAB40A, GNB4,
CRHBP, CLK3, GIMAP1, ACTR3B, STXBP5L, PRLHR, HENMT1, KCNE4, CTAGE6, IGSF9, OR2M3, BEND4, SNCB, ATXN2L, ZNF493, RAPGEF6, TWSG1, HERC3, DNAAF3, DAPL1, GRID2IP, CENPV, KIR3DS1, BTN2A2, HCST,
TJP1, SSX2, GPR162, CTAGE8, PTPRN2, TAL1, GXYLT2, LCE1B, SEPTIN8, ULBP2, PHC1, CEBPE, HP, CGB3, SATB1, KRTAP10-11, KRTAP2-4, RAPGEF5, GAS2, ITM2A, SLC43A2, GLDN, PSMD5, NKX2-3, SSX6P,
LIFR, OR2H1, MYCN, GRB10, ZNF600, BPNT1, ITGB2, HSF5, H1-0, RIPOR2, ZNF880, SNX13, HIF3A, H3C15, CPPED1, RPL23A, LGALS8, ICMT, ACBD7, CACNA1B, PAG1, CXCL6, DCAF8L2, KRTAP19-5, CTAGE15,
ELL2, NCOR1, ZBTB49, DAZ3, CCNYL1, NR5A1, ST6GAL1, LCK, CYFIP1, ALG1, GNGT2, CLEC11A, TTC32, AMOT, OR2M5, DNAJA4, IGLL5, KYNU, PROS1, SMPD3, CACNA1G, BDKRB1, PRKCH, ODF2L, EIF1AY,
CD300E, KRTAP1-4, AP4S1, IRX3, CTXN1, ATP5MG, ARHGEF10, MFAP4, SHISA3, ZC4H2, CCL19, TBC1D32, CUX2, RAB40AL, HPR, RAB40B, FAM133A, CXCL5, SLC4A11, KRTAP1-3, ARMCX5, FUT8, KANK3, ST13P4, PPP1R3A,
ATRX, ADAMTS3, DCAF10, CEACAM19, RPS3A, TRAPPC3L, FADS1, IMPACT, OR10G8, RBM10, CYP2B6, OR5L2, KIAA1958, HEG1, TCAF2C, LRIG1, RAPGEF3, PEX13, H3C14, DAZ2, ZG16B, ATP1A4, PGAM1, CTRB2, HK1,
ZNG1B, CBFA2T3, PLEK, MOV10L1, HNF4G, CFLAR, OR10C1, SLC26A4, RFPL4B, TOR2A, GAPT, ULBP3, HHIP, CCM2, TCF7L2, TOGARAM2, TVP23A, PPP1R16B, CTAGE4, FGD4, CGB1, KRTAP9-2, MAPK1, SLC5A12, HNRNPA1,
PTGDR2, ERAP1, ADGRA3, RASAL3, OLFML2A, SLC25A53, ATG4C, OCA2, ZNF506, DAZ1, RUFY2, ID4, KCTD19, DNAH7, PGAM4, EPHA8, MAP3K8, NRIP1, KRTAP9-4, BRD3OS, EVL, KRTAP1-1, KRTAP9-9, PA2G4, CGB8,
NKD2, OGFR, COX5A, CGB5, KRTAP5-10, PNMA2, TTC24, RYR2, ZC3H8, SPATA31D1, RGS4, KRTAP10-9, ARHGAP15, PRKAG3, KRTAP10-4, CD5, ZNF486, MEOX2, GPR65, NME9, ZNF518B, SHISA5, FUT4, FHL2, EEF1A1P5,
MT2A, FBXO47, ALPK1, PARP14, GARIN5B, PARP9, SLC34A3, RPL7, TCF7, MYOM2, NSG1, CYP4X1, PRSS36, SCAMP5, RPL21, IKZF2, SMCR8, OR4Q3, SLC7A14, RFLNB, HMX1, SEL1L3, LAT2, CMBL, XYLT1,
ATP10B, ZNF670, MAGEL2, PABPC4L, ABLIM2, GJA3, TFE3, SMO, PVRIG, CTSG, OR1A2, THEMIS, HBA1, ADGRL2, SETSIP, FRMD3, NFATC1, FTHL17, KRT1, NKG7, ETS2, LGALS3BP, FBXL7, VLDLR, ACP7,
KRTAP2-3, SLC30A6, CYP21A2, BEND5, RASGRP1, TGFBR2, GCSH, IL33, LPAR5, CSMD1, LHB, CD79A, SIRPG, TRIM66, MT1X, OTOF, KRTAP9-7, ZCCHC2, PTGES3, PGLYRP3, TMEM170B, LARGE2, LRP3, PUDP, POFUT1,
PIAS4, PCDH9, ANXA2P2, CYP21A1P, TLE1, SHF, PDGFRB, ADORA2B, CTAGE1, ANO8, ANXA2, QKI, COL3A1, NR4A1, SMCO4, TRAPPC6B, TRAF7, LINGO4, CHRD, RGS18, DPY19L4, ZNF471, TCEAL1, ZNF99, ZNF32,
NUCB2, PRSS57, KBTBD11, TIAM1, MMP25, ZNF722, MAML1, CD28, SLC12A7, CLEC10A, LRRD1, TBKBP1, ATP1A3, KIR2DL5B, SH2D1A, PRICKLE4, ZSCAN18, LONP2, PTP4A3, GAB4, A1BG, RAB33B, H3C13, ZNF692, FGF2,
SSX5, CIBAR1, CFAP47, KRTAP10-12, ALB, GCLM, SQLE, CCDC15, FGF9, KRTAP10-1, ZIC2, SLCO4C1, GAB2, FTH1P19, MAT1A, SGCB, CAPZA2, EIF5A, SCN9A, RASA3, ZNG1F, CMPK2, KIR3DL3, PUS7L, ALG1L2,
TCAF2, EIF5AL1, DTNA, HLA-DQA1, SLC27A2, KCNH3, MT-ND6, SMCHD1, POU3F1, KRTAP5-2, LBH, SIDT1, DEK, KRTAP5-7, RASAL1, FBXO25, NKX2-5, DUSP6, AKR1C4, ANK3, WDR97, BTN2A3P, VSTM2A, ABHD10, DNAAF9,
OR5L1, ZBTB16, ZNF667, HBS1L, SCIN, RNF180, OR10G4, CGB2, CFC1, SLC25A52, BCL11B, OR1A1, BCAT1, CLDN19, OR10G9, TSHZ3, KRTAP19-6, PRKCB, RIMKLA, DPEP3, LHX8, AJUBA, PLCH1, ALDH1A2, SPAG16,
MVB12B, LMX1B, POLR2J, GPR37, BCL2, FYB1, KRTAP10-2, AKR1C2, ZNF91, ZNF107, AIF1, HPGD, SNRPE, CPSF4L, FSD1, EFCC1, ZNF735, AKR1C3, CTAGE9, PHLDB2, KIR3DP1, MRPS27, KRTAP10-5, HDGF, ZNF679,
FAM133B, KRTAP10-6, LAMA4, SLC6A20, SMIM24, UBA2, SLC35G2, SEL1L, ADPRH, SARDH, MLPH, TERF1, SSX9P, POU3F2, SERPINA6, MFHAS1, RBMX, JADE2, GNA12, GNAQ, ZNF711, SLC2A6, APBB1IP, CYP7B1, MNX1,
BEX3, IQSEC2, KIR2DL5A, POLR2J3, SMTNL1, LIMS2, KRTAP10-8, ZNG1A, PLXDC2, FSTL1, KRTAP9-8, SHTN1, ZNG1C, EMILIN2, CLEC5A, CFC1B, TGFA, IL13RA2, AIF1L, KRTAP9-6, KIR2DS3, SOSTDC1, RDH11, AKR1C1, CNIH2,
GLI1, HDGFL3, TRIM23, KCNK1, ZNF429, LTA, NOTUM, GRIA4, IER5L, GNAZ, NOL6, SLIT1, LCE1E, GJC1, SSX2B, TFAM, KRTAP19-3, SPRY2, FAT3, HRH4, OOEP, LURAP1, NXNL1, CGB7, JAM3,
CCDC120, PROCA1, SLC4A4, KIR2DL3, MYLK, SPTBN2, SGSM2, ABAT, COL1A1, KIR2DS1, LRRC26, THPO, SMIM3, CCDC170, HBA2, SNED1, PIP5K1A, TNF, CFAP92, BLOC1S4, VWA2, SPRY1, RPL29, KRTAP10-10, KIR3DL1,
VN1R17P, ATP5MGL, XRCC5, FERMT2, CRHR1, SOCS6, KIR2DS2, RNF5, MAP4K4, YBX1, GPR84, RPL17, TAAR5, MIER1, SSX8P, GNA15, CCL24, ANTXR2, KIR2DL2, RPL5, LYSMD3, KIRREL2, SYT8, RHBDL1, WDFY4,
PABPC1, SMURF1, DCAF8L1, GGT5, KIR2DL1, SPATA6, MAP4, HMGB3, ZNF367, RASSF2, SLC25A51, TMSB15A, ASB18, KRTAP1-5, VAV3, UTF1, TOX, TPK1, PAX6, CD3G, ST13, WNT4, SLC2A13, MME, KIR2DS4,
RDM1, KIR3DL2, PABPC3, PEBP4, CA8, ST13P5, PTPN20, CEACAM20, LIG4, GID4, SIRPB1, CCNYL3, HVCN1, PRDM8, SET, PCMTD1, PLCH2, LONRF1, HNRNPA1L2, YBX2, BOK, MYH14, LRRC18, KLF17, ARVCF,
KIR2DP1, EIF1AX, SPOCK2, PRUNE2, ZNF280B, HNRNPA1L3, KISS1R, SSX4B, ST8SIA1, PBX4, BAG4, NKAIN1, CACNA2D4, PSAT1, CTRB1, EN2, OR2M7, TTC28, ADAMTSL5, DSC3, SPNS3, CCNYL2, CD8A, CYP1A2, POU2AF1,
CPSF2, IGLL1, JAM2, ANKRD33, KRTAP2-1, GIMAP4, CIP2A, ZNG1E, KRTAP10-3, HNRNPM, KIR2DL4, ASGR1, CBX3, SSX1, MYMK, RECQL, CTTNBP2, DAZ4, CARD14, POU4F1, TBC1D8B, SPSB4, FZD10, CAV2, CD3D,
CARNS1, ZNF729, CD4, ACBD5, CD69, BNIP3, ZNF878, THSD7B, SSX4, RGS9, MAEL, NNT, ULBP1, LINC02210-CRHR1, AGT, SLC36A4, TPTE, CAMKK1, KRTAP9-3, HLA-DQA2, CALY
